prenylcysteine catabolic process (GO:0030328)
Homo sapiens, miEAA, GO Annotations indirect mature

microRNAs (36):
- hsa-miR-1207-3p
- hsa-miR-4775
- hsa-miR-8055
- hsa-miR-24-3p
- hsa-miR-1304-5p
- hsa-miR-4524a-3p
- hsa-miR-580-3p
- hsa-miR-6864-3p
- hsa-miR-4740-3p
- hsa-miR-590-3p
- hsa-miR-1827
- hsa-miR-661
- hsa-miR-6758-5p
- hsa-miR-676-5p
- hsa-miR-7153-3p
- hsa-miR-6890-3p
- hsa-miR-3672
- hsa-miR-26b-5p
- hsa-miR-28-5p
- hsa-miR-6778-3p
- hsa-miR-3649
- hsa-miR-4783-3p
- hsa-miR-646
- hsa-miR-4485-5p
- hsa-miR-335-5p
- hsa-miR-4284
- hsa-miR-6872-3p
- hsa-miR-6765-5p
- hsa-miR-3116
- hsa-miR-155-5p
- hsa-miR-140-3p
- hsa-miR-1281
- hsa-miR-6856-5p
- hsa-miR-8057
- hsa-miR-3139
- hsa-miR-708-5p
